Organism: Homo sapiens
Source: Harmonizome dataset CTD Gene-Disease Associations
Set type: disease
Association: gene-disease associations by manual literature curation
Measurement: association by literature curation

Genes (1776):
CHST5, PTPN13, DDIT3, NPC2, SRD5A2, SRD5A1, PSMB7, PSMB1, TAP2, PPP3CA, DKK1, GAGE3, GAGE4, GAGE6, CCNA2, DYNC1I1, ATP7B, SERPINB2, GSTZ1, SPDL1, NAT1, RDM1, DCK, CD27, GTF2H1,
FANCI, KLHDC8A, VWF, NRP1, PPIA, COL9A3, RRM1, TICRR, ITGB3, AICDA, NEIL3, ABCB1, ABCB4, LRP5, SVOP, CDCA2, ZNF596, IGF1, CYP24A1, SCARF2, HELQ, IL18, SOD2, SOD3, EPOP,
RASGRP1, XK, HCLS1, TNFRSF10A, ERCC1, ERCC2, ERCC3, ERCC4, PAGE1, TMED5, PINK1, LAIR2, ELAPOR1, ITM2A, IGHG1, PRKD3, CYP1A2, MFHAS1, GET4, PTGIS, AHR, MAPKBP1, IFI44, CEP250, KNL1,
DAPK1, TNF, GPR15, GJE1, CTLA4, EDN1, TTLL12, TRERF1, CYP8B1, DAZ3, DAZ1, DAZ4, MAGEA2B, ITGBL1, STAT6, DUSP23, APOB, NGF, NEK4, AURKA, HBBP1, RORA, CYP19A1, SULT2B1, ZNF385B,
FUT6, GHR, MMP3, JUN, IGHMBP2, CETP, PARP1, SLC28A1, GSTP1, SLC22A5, SSX4, SSX2, SSX1, ANGPTL4, DDX52, UCHL1, WRN, HMMR, POLG, POLB, ICAM1, NEFH, DBH, TCF4, ALDH1A1,
GAGE7, TPO, PPP4R1, TLN2, SGCA, NPY, RBMY2FP, ABCC1, SLC10A2, GAD1, ABCA1, TPP1, STK31, RAPH1, PTGS1, MGMT, GPANK1, TCFL5, BRCA1, BRCA2, MTHFR, GAGE12I, CRIP1, HYCC1, MDM2,
IGF2BP3, MFSD6, MKI67, ATF3, HERPUD1, CYP4F12, FGFR4, SUSD4, ARSA, MRE11, WNK1, KMT2B, LILRB4, LILRB1, DPYD, GFAP, PRX, EPHX1, CACNA1B, IL17RD, UCP1, OSBPL6, GJB3, CCL5, CPT1C,
SGPP1, LEPR, SCARB1, TRPC4, TCF7L1, CASP9, UNC13C, PLXDC2, LSM1, GAN, PON2, ADRB2, MAGEA2, PPARGC1A, DDIT4L, MN1, PPARD, EXO1, COBL, ALOX12, PASK, MIAT, MYO3A, MERTK, PARP2,
MUTYH, TRPS1, SSX4B, SOX8, ABCC4, ABCC5, ABCC6, ABCC2, ABCC3, SLCO3A1, IFNA1, UPK3A, PLEKHG4, CADPS, PLAUR, MBL2, BAX, ATM, CES1, ERBB2, DPF3, SULT4A1, GAGE2C, ACTL8, CDC6,
TMEM98, MBD6, FIG4, IRF4, RHOBTB2, WNT11, PIK3CG, UTP20, CD44, FCGR2C, CKM, UACA, CDK5, CDK7, PRKCE, IL6, IL2, IL3, TLR4, GZMH, LMF1, TSPO, ESR1, MYOT, EGF,
SLC12A6, CDKN2A, PTPRN2, ID3, GLI1, OSGEP, BAK1, CHEK1, IL1RN, IGF1R, FRY, MSH6, PNPLA6, ABCB11, PMP22, SMC2, LTA, LTK, CSF2, CSF3, DUSP13B, POU2F2, GPX1, SLC22A8, FRMD4B,
UGT2B7, RAB37, DOK2, TNFSF8, IFNGR2, SEM1, HUS1, FMO2, FMO3, ELOVL6, SIM1, ARVCF, YPEL5, MYO5A, BMPR1B, MTR, SELE, SELP, CASP3, BCL2, CAT, CYP3A4, CDKN1A, IL1B, FAS,
TP53, CCL2, CXCL8, VEGFA, ALB, GSR, CASP8, MAPK1, IFNG, AKT1, FOS, TGFB1, NOS2, MAPK3, VCAM1, HMOX1, FASLG, RELA, GSK3B, NFKBIA, EGR1, TNFSF10, BCL2L1, PTGS2, CDKN1B,
SOD1, PPARG, BDNF, MYC, CEBPB, NFKB1, MMP2, CCND1, GADD45A, LEP, MPO, NR3C1, PLAT, BIRC5, HSPA5, NQO1, IL4, CDK2, IL1A, H2AX, TNFRSF10B, ACHE, TRIB3, CCNB1, COL1A1,
STAT1, MAPK8, STAT3, EGFR, MCL1, CYCS, F3, MMP9, HIF1A, ABCG2, NOS3, VIM, TYMS, TIMP1, PCNA, GCLC, SERPINE1, G6PD, CFLAR, CYP1A1, NFE2L2, RB1, BTG2, FGF2, CYBA,
EIF4EBP1, IL10, ADIPOQ, DUSP1, NR1I2, AIFM1, CTNNB1, CYP3A5, PPP1R15A, EDNRB, CYBB, BIRC3, BIRC2, TNFRSF1A, CYP2E1, CLU, HSPB1, APP, MAPT, CDK1, HRAS, CASP7, FN1, CPT1A, MAPK14,
XIAP, CD14, MMP1, ME1, KLF4, BBC3, MAPK9, TIMP2, GAPDH, APOE, COL1A2, CDK4, SPP1, FASN, PRKCD, ASNS, LHB, CALR, SREBF1, ATF4, BNIP3, ID2, CCNE1, SLC2A3, PLA2G4A,
HSPA8, CASP6, CCN2, S100A8, ANGPT1, CCL3, EPO, UCP2, GSTM1, TOP2A, TYMP, CREB1, TH, NUPR1, AKR1B1, E2F1, PLAU, FSHB, CRP, RRM2, KRT8, SRXN1, ACTA2, INSR, SLC22A2,
CEBPA, MT1A, BAD, MAOA, CDC25A, GCLM, CYP2D6, RAC1, POMC, XDH, PRKCA, POR, S100A9, CCND2, CITED2, UBE2C, PPARA, CTSB, IRS1, SP1, KCNH2, EIF2A, NFATC4, STAR, ASS1,
CYP2C9, MT2A, IGFBP3, GPX3, TIMP3, CYP2C19, MTOR, LPL, FOSL1, ANXA2, SNCA, IKBKB, HMGB2, GSTT1, TFRC, CP, AGT, CXCR4, FOXO1, COL4A1, KEAP1, NOX4, PIK3R1, ODC1, CDKN2C,
CYP2B6, GAP43, CD36, EIF2AK3, SLC22A1, NR1I3, TF, GDF15, ATP2A2, HMGCR, TNFAIP3, RUNX2, TXNRD1, INSIG1, MBP, GLUL, HSPA1B, TGFB2, ACACB, MAP2, AKR1C3, LDLR, CDKN3, SQSTM1, THBS1,
TFAP2A, CXCL12, AKT2, SGK1, CYP2C8, SLC22A7, CXCL1, SCD, BID, EGR2, SLC3A2, BECN1, GADD45G, CXCL2, BCL2L11, SDC1, F2, HGF, MTHFD2, NES, CAPN1, HMGCS1, PRL, NOS1, JUNB,
NR4A1, TXNIP, MSMO1, CCNB2, KPNA2, PRC1, MARCKS, CAV1, PTEN, ARL6IP5, TANK, HSPD1, TEK, HSD17B4, SLC7A5, HSPA1A, CDKN1C, CXCL10, F2R, ITGB1, TNFRSF11B, FBXO32, CALCA, TAGLN, HSP90AA1,
SRC, GPX2, HMGCS2, CTSL, KLF9, PCK1, ALAD, CASP1, FDFT1, TGFA, ADIPOR2, TUBA4A, XBP1, SLC2A1, S100A4, SMAD2, CKB, PDK4, INS, SLC7A11, TJP1, SPARC, CRH, AQP4, ATF2,
DNMT1, CCN1, APOA1, POU5F1, TRA2A, ITGAM, RAF1, ANXA1, CCND3, GCNT2, TAP1, TAC1, CDH1, PDGFRB, SERPINH1, MCM2, SLC29A1, PER1, IL12B, GJA1, DDIT4, CDC42, ERN1, COL3A1, FABP4,
HMGA2, CHEK2, CD38, CX3CL1, LTF, MT3, CTSD, RGS2, MAD2L1, LDHA, ALDH3A1, TNFSF9, RPS6KB1, LAMB1, SRGN, STMN1, DNAJB1, INHBA, CTSS, CHAC1, FLT1, TUBB3, CRYAB, FKBP5, ANXA4,
GAL, PDIA4, KRT18, CXCL5, UNG, HMOX2, PDLIM7, PIGA, SLC22A6, JAK2, XRCC5, ECHS1, PECAM1, PCK2, RGS17, NEFL, RRM2B, DHFR, GADD45B, SPHK1, FYN, ATF5, PRDX2, H4C3, OLFML3,
IFITM1, TAT, PDIA6, EIF4E, NTRK2, NR0B2, CREM, BHLHE40, SLC1A2, IGFBP4, IER3, PRNP, G6PC1, UGT1A6, FOSL2, TNFRSF1B, VCAN, KDR, PTK2B, SIRT1, CYP1B1, IRS2, HBEGF, CASP2, NPPA,
ITPR1, CEBPD, DEPP1, BCHE, CALB1, PAWR, CAMK2A, SLC40A1, MAP1LC3B, BAG3, MAP2K6, MT-CO1, AKR1C1, PKM, JAK1, BDKRB1, CFD, CHAT, CDA, SLC25A1, IDI1, CNR1, AREG, NCF1, BMI1,
HSD11B2, GEM, SLC39A8, S100P, PIM1, HRK, PTK2, MMP13, NFKB2, SLC1A3, TPI1, APEX1, SLC25A4, PGD, EPCAM, CPT2, PSEN1, DRD2, IL12A, AKR1C2, GSTA4, TNC, BMP4, TPM1, ACACA,
SIVA1, SHMT1, COL12A1, SPON1, ALAS2, TNNI3, CYP11A1, CDC25B, NME1, IGFBP2, DIABLO, GSTA1, FADS2, ARHGDIA, COL6A3, STC2, PDK2, PHYH, GPT, HDAC1, FUBP1, C3, FMN2, MME, CAPN2,
KLHL24, PMAIP1, EDNRA, MARS1, ATF6, TSC22D3, COX6A2, CES2, GAS7, CD24, AFP, CCL20, OCLN, ARHGEF7, AR, OGT, GSTM2, DNAJB9, NR1H3, SLC2A4, THBD, CKS2, LDHB, HSD11B1, LGALS1,
NAMPT, MAP1B, GRB10, ACKR3, TRAF2, NFE2L1, NTRK1, RASSF1, UGT2B17, HSP90B1, VDR, TNFSF11, ZEB1, PER2, NUSAP1, ALPL, ALDH2, ZMYND8, ECH1, GUSB, VDAC1, CD40LG, CLDN4, SRM, RAD51,
PRKCB, CD86, BIN1, SLC22A3, TGFBR3, LBP, XPC, WIPI1, CDC20, MAP3K5, IL13, E2F3, RHOA, PRLR, BGLAP, MCM5, DFFA, ADM, ARNT, GATA4, ALAS1, AQP1, ACO2, ERBB4, AQP3,
CASP12, FOSB, PDIA3, PTCH1, MALAT1, PON1, CTH, LCN2, IGFBP1, MAPKAPK2, NEDD9, OGDH, UBC, ASAH1, CBR3, NEFM, ACADL, ADD3, DHCR24, ARL4C, DCX, NPPB, CCNG1, TLR2, TUBB,
GPAM, FOXO3, IL23A, TFPI2, MAP2K2, RFC5, DBN1, ACTB, HSF1, ATP1A1, IL1R1, SLC2A2, GH1, STIP1, WEE1, FAM107A, NAP1L1, CAPN6, GLDC, RBPMS, KLF6, BCL3, RELN, EMP1, CD83,
PDGFA, NBN, RAMP2, CYP17A1, TSHB, PDE4B, CREBBP, XRCC1, KLF5, ACE, GSN, XAF1, TP53INP1, BLM, CDCA8, GPD2, MT1X, CD9, G0S2, TMPO, ERBB3, CBS, ALDOA, PHLDA2, EPOR,
DST, GFRA1, LY6E, PLLP, PDGFRA, HSPA9, HSPA2, GSTA2, SHC1, TPD52L1, IHH, TGFBR2, ARG2, MAP2K1, ITGB4, ARG1, MAFF, IDH2, TRH, CALD1, ANGPT2, IL1R2, NDRG1, IL15RA, SOCS3,
CD40, HPGD, ETS2, PKP2, CLDN1, CTSH, ANKRD1, CA2, SLC1A5, DUSP4, SLC30A1, EEF2, GOT1, GPX4, DKK3, KCNK1, TCF3, TRIB2, UBE2B, PCOLCE, PELI1, BTG3, CD59, TGIF1, BUB1,
MCM4, PHLDA1, LZTFL1, MLLT3, CIDEB, PDK1, RARA, PSAT1, SLC27A2, MCM7, MT1G, NR2F1, RBBP4, VGF, XRCC6, CREG1, LRRFIP1, NFATC3, GBP1, SULT1A1, ITGB2, MMP14, TAFA5, DCN, NR3C2,
NREP, GUCY1B1, LMCD1, IL7, TK1, CCNE2, SLC16A1, FANCG, OSBPL10, TCF7L2, FNBP1, PRR16, PLD1, KRAS, ISG15, GNAS, KRT19, MT1E, COL5A2, SHH, KYNU, BUB1B, FABP5, GRIA2, TNFRSF19,
COL18A1, SFN, EIF5, RIPK2, CA12, ST13, FABP1, PKIA, MUCL1, ZNF552, FOXA2, PRDX1, HLA-G, RGS4, SESN1, MIR146A, RBM17, SLC2A6, KIF20A, NASP, TXN, PLTP, GNAI2, PRKDC, TKT,
SOX4, ANXA3, CCNG2, AVP, ABTB2, GLIPR1, SDC4, SPSB1, ADAM17, BACE1, HLA-DRA, TMEM47, IGFBP5, UGCG, PTPN11, BMAL1, XRCC4, MPZ, MIF, NFKBIE, MT-CO2, DUSP2, MGST1, BCL6, S100A10,
LMNB1, SLC19A1, PRKCZ, ZFP36L1, SLC25A20, ENPP2, DENND2B, AGR2, MT1M, PIK3R3, MAP3K1, RAD50, ADAM19, BTG1, MAP2K3, SERPINE2, HOMER1, TFPI, HBB, TRIM2, MRAS, PCDH7, NIBAN1, THY1, SMAD4,
ARRDC3, GLUD1, TSHZ1, IFI6, MLLT11, MAPK7, TUBA1A, PLCD4, GPAT3, RAC2, PPM1D, ATP7A, LYN, HSPH1, CAV3, HMGN3, SMOC2, ABL1, SKP2, PLG, DCXR, SLCO2A1, PHLDA3, LAMC1, NFIB,
GRIN1, OGG1, FGA, BHMT, EZR, TGFBI, GDNF, PPP1R1B, RNF113A, SLCO2B1, DGAT1, GPD1, BIK, MYL1, TAF1D, MYO6, CYP39A1, RAMP1, ATP6V1A, GOT2, EIF2S1, GGT1, UPP1, FGF21, SESN2,
INHBE, SAT1, USP18, TDO2, CSRP3, IVNS1ABP, HSPE1, KCTD12, ADAMTS5, RRBP1, DLK1, APAF1, SMAD3, ITGAV, OLR1, LPIN1, MYH6, PHGDH, PKLR, GRN, KLF10, FAM171A1, ASPH, ZBTB16, UGT1A1,
WNT4, FEN1, VCL, GRIN2B, NCF2, S100B, NDUFS2, SLC48A1, RAD17, PPL, MELK, BACH1, SYP, RGS16, PTX3, AKAP12, TRPV1, ANXA5, RXRA, CD52, BSCL2, DUSP6, RND3, MTUS1, LGALS3BP,
P4HA1, FDXR, ELF3, SAP30, KLK6, NR4A2, FMOD, TGM2, ATP5F1B, ATP1B1, FABP3, OAT, SPTBN1, ALOX5AP, WT1, CYP4A11, FOLR1, GATA6, EFHD1, CNTF, PDCD5, SLC19A2, PLCE1, DPYSL3, RSRP1,
PDXK, MYH7, PIR, KLF2, ALDH6A1, IGSF1, PROCR, CKAP2, TRADD, EEF1G, TMEM97, ITGAL, STX3, MEOX2, EIF4B, FBN1, MYCN, BMP7, SLC11A2, ROCK1, SFRP2, SNAI2, POLA1, IRF1, ERRFI1,
CHRM3, PLK1, THNSL2, LTBP2, KDM4B, HFE, HNRNPA1, HDAC4, CTTN, RANBP1, DLC1, LOX, PC, CYP27A1, MCAM, TGFB3, AQP9, TEX261, KCNQ4, SERPINA6, LGALS8, SFXN1, IL16, MYL9, CCR5,
MRAP, CCAR1, SMOX, MFN2, MMP16, CHST1, CYP7A1, JUND, COL6A2, DSC2, AGRN, ZEB2, CLDN7, PSAP, LCK, C1QA, HNF4A, AKR1B10, FLRT2, LHX2, SMAD7, EIF4EBP2, CRYAA, ANKRD11, MOK,
KRT6A, HES1, COL2A1, GAMT, IL33, DUSP10, SLC6A6, MKNK2, CACNA2D1, SYNE1, DBF4, SCN5A, CMBL, SOX18, MASP1, HTRA2, NFIC, FADS1, BNIP3L, CENPF, SLC1A1, ARC, APOA4, PLIN2, ITGA2,
MFGE8, AXL, SLC22A4, NOL3, PPP2CA, PELO, GNAT1, E2F5, IFNB1, ADAMTS1, HSPA4, SMPD1, CLCN3, ETFB, APLP2, XPNPEP3, TRIM38, MGP, H1-2, CHRM2, NUCLEOLIN, CXCL14, HSD17B2, IL5, SORBS1,
NID1, SERINC3, DDB2, KAT2B, CDC42EP3, FTL, PTGR1, IFRD1, RPA3, CD55, DNMT3B, ALDOC, F2RL1, MAPK10, ERP29, CDC25C, MAFG, PAX6, MUC1, GSTK1, PRDX6, REN, CHI3L1, EMP3, ABCG1,
CHAF1A, GPNMB, NR4A3, SLC20A1, LSP1, NTNG1, ANO3, S100A11, CEBPG, RASD1, GABRG2, SLC25A33, ARHGEF2, TJP3, TRIM63, SLC4A8, NEUROG1, PLEKHG1, IL33R, GSS, ENO3, KCNMA1, TP53I3, ENDOG, RAD23B,
PGRMC1, PDPK1, NR1D1, KIT, SOCS2, GATA3, NOTCH1, A2M, PARD3, SARS1, DYNC1H1, FRMD4A, TRIB1, MTF2, CALM3, CD8A, CBR1, LOXL1, ZBTB20, F8, TGFBR1, GSTM3, CCL4, IL15, FHL1,
REL, CYP3A7, ECI1, TNFRSF12A, RHOB, EEF1A1, IDH1, AGTR1, HADH, GABRD, TRIM24, ACAN, CTNNAL1, MACF1, HINT1, MYOF, CHUK, EIF4A1, GAS1, GCH1, HMGB1, NRG1, HSD3B1, HSPA4L, CISH,
DUT, MMP12, WNT5A, SDC2, HADHA, LAMC2, TSPAN13, FTH1, PSMB2, TMSB4X, NPHS1, PDCD4, PRKAA1, TDG, AP1S1, HNRNPAB, COX6A1, SLC47A1, EDN2, TIPIN, SLCO1B1, PAK2, RBMS1, DPP4, SORT1,
ACSL1, DLGAP4, ABCB9, BUB3, METRN, ARPP21, TOR1A, GYPA, TM6SF1, PHLDB2, LAP3, FAM81A, ADCK2, ABLIM1, SOS1, HOPX, FOXP3, COX17, PRKCI, SLC12A3, PHIP, BMP2, ITGA5, ZWINT, NT5E,
RACGAP1, PROM1, XRCC3, IGFBP7, PLSCR1, PDE4DIP, PA2G4, DNAJA1, ASPM, E2F8, GLS, RBL2, RASL11B, PLEKHF1, IL4R, PYGB, CD151, TYRP1, P4HA2, SYTL1, BIRC7, GPR6, GCNT1, EPRS1, CYP2A6,
GNG2, KCNJ16, TNFAIP6, CSNK1A1, CAPG, PLK4, ZFAND2A, VLDLR, ACOX1, LRRC1, MIR15B, SENP5, TRHDE, SH3KBP1, RRAS, PPM1A, SNAI1, ADA, F5, SELL, FKBP4, GBP2, WAS, PRKAG2, KAT6B,
CD2AP, THRSP, SERPINA3, FBLN1, SST, SLC12A2, CYFIP2, GULP1, H4C16, LMO7, IFIT1, MYB, ITGB5, SDF2L1, NOX1, CLIC4, CLK1, TFDP1, PGF, OGFOD1, RBM34, KCNG1, GPR39, SERPINA5, RFC1,
SNTG2, PATJ, AGTPBP1, PLEKHO1, RRAGD, TBL1X, DRD1, LGALS3, S100A6, CDK6, RPS6, MIR107, ADIRF, PPAT, RGCC, ABHD2, SET, DPYSL4, HPCAL1, IL17RB, ARID1A, PTGDS, EFNA1, MX1, PLAGL1,
SLC6A4, RELB, DES, LIF, ATAD2, TRAF4, COTL1, PLAAT3, DDR1, CCPG1, CCS, TRIM22, PXDN, BORA, EIF4G3, ROBO1, CUL4A, FH, RSAD2, NDC80, PDGFB, REPIN1, EPM2AIP1, SELENOP, IL2RA,
CFB, TFAM, PSMB6, TUBA1B, GARS1, AK3, GPER1, TGM1, FSCN1, SFTPB, POSTN, DICER1, TMT1A, DNM1L, ATR, FCGR2A, MSX1, GDF10, GZMA, NGFR, TMTC2, NPHS2, REV1, CLN8, CREB5,
RBM5, ATG12, STK17A, TNFRSF14, FAIM, TTR, ASPHD1, NFKBIB, TOP1, BDKRB2, ITGA3, H6PD, MXI1, SOX11, PTPRK, CADM1, ENO1, LSS, PENK, TRIM26, PRPF18, KRT17, UCP3, ATP5F1C, DLG4,
TCF7, CRIM1, PLXNB2, TNFSF13, EHBP1, SRI, SEPHS1, TRA2B, PDHB, OGA, MAP4K4, IFI27, CSNK1D, SLC15A1, UQCRC1, POU2F1, PTHLH, CD68, PLCG1, MCM6, HBP1, ACTC1, COL11A1, MXD1, RFC3,
NR2F2, IFNGR1, SLC1A4, EPHX2, PLPP3, EP300, ADCY9, VAV2, COMT, REV3L, CALML4, PCYT1A, GALNT3, SMTN, MAP3K4, GRB7, RGS1, BASP1, CDCA7, HPN, GRK5, CCNC, ANK3, IL6R, IRAK2,
GM2A, HAO2, CHST6, SYT7, WDR19, MIR155, HNRNPH2, KLHL23, UGGT2, MYH1, CHST11, TMEM106C, COL6A1, AK4, PML, MYBL2, PARK7, HNRNPA2B1, ZBED1, ZFP36, MIR210, HAVCR1, MIR204, AKR1A1, KNG1,
STAT5B, PGK1, PLOD2, TOP2B, CAD, BCAR3, LIPG, RNASE4, CCNL1, RBL1, ATP5MC1, P2RX2, CBX7, MATN2, UROD, TUBB4B, LY6D, AURKB, TSC22D1, CYB5A, FMO1, PF4, LIG1, RCAN1, CALM1,
NFIL3

Set: Peripheral Nervous System Diseases
Link: http://ctdbase.org/detail.go?type=disease&acc=MESH:D010523
